# ppGpp iModulon

Organism: Escherichia coli K-12 MG1655
Source: iModulonDB, dataset precise815
Method: independent component analysis of an RNA expression compendium
Expression variance explained: 2.70%

Member genes:
- rpsT (b0023): 30S ribosomal subunit protein S20 [Translation, ribosomal structure and biogenesis]
- folK (b0142): 2-amino-4-hydroxy-6-hydroxymethyldihydropteridine diphosphokinase [Coenzyme transport and metabolism]
- pcnB (b0143): poly(A) polymerase I [Nucleotide transport and metabolism]
- mltD (b0211): membrane-bound lytic murein transglycosylase D [Cell wall/membrane/envelope biogenesis]
- gpt (b0238): xanthine-guanine phsophoribosyltransferase [Nucleotide transport and metabolism]
- queA (b0405): tRNA preQ1(34) S-adenosylmethionine ribosyltransferase-isomerase [Nucleotide transport and metabolism]
- thiI (b0423): tRNA uridine 4-sulfurtransferase [Nucleotide transport and metabolism]
- apt (b0469): adenine phosphoribosyltransferase [Nucleotide transport and metabolism]
- gsk (b0477): inosine/guanosine kinase [Nucleotide transport and metabolism]
- miaB (b0661): isopentenyl-adenosine A37 tRNA methylthiolase [Translation, ribosomal structure and biogenesis]
- rhlE (b0797): ATP-dependent RNA helicase RhlE [Nucleotide transport and metabolism]
- rlmF (b0807): 23S rRNA m(6)A1618 methyltransferase [Translation, ribosomal structure and biogenesis]
- rimO (b0835): ribosomal protein S12 methylthiotransferase RimO [Translation, ribosomal structure and biogenesis]
- rlmC (b0859): 23S rRNA m(5)U747 methyltransferase [Translation, ribosomal structure and biogenesis]
- lysO (b0874): L-lysine exporter [Function unknown]
- infA (b0884): translation initiation factor IF-1 [Translation, ribosomal structure and biogenesis]
- ycaO (b0905): ribosomal protein S12 methylthiotransferase accessory factor YcaO [Function unknown]
- cmk (b0910): cytidylate kinase [Nucleotide transport and metabolism]
- pyrD (b0945): dihydroorotate dehydrogenase, type 2 [Nucleotide transport and metabolism]
- opgC (b1047): protein required for succinyl modification of osmoregulated periplasmic glucans [Lipid transport and metabolism]
- yceA (b1055): UPF0176 protein YceA [Function unknown]
- murJ (b1069): putative lipid II flippase MurJ [Function unknown]
- rluC (b1086): 23S rRNA pseudouridine(955/2504/2580) synthase [Translation, ribosomal structure and biogenesis]
- potB (b1125): spermidine preferential ABC transporter membrane subunit PotB [Inorganic ion transport and metabolism]
- potA (b1126): spermidine preferential ABC transporter ATP binding subunit [Inorganic ion transport and metabolism]
- mnmA (b1133): tRNA-specific 2-thiouridylase [Translation, ribosomal structure and biogenesis]
- rluB (b1269): 23S rRNA pseudouridine(2605) synthase [Translation, ribosomal structure and biogenesis]
- pyrF (b1281): orotidine-5'-phosphate decarboxylase [Nucleotide transport and metabolism]
- yciH (b1282): putative translation factor [Translation, ribosomal structure and biogenesis]
- dbpA (b1343): ATP-dependent RNA helicase DbpA [Nucleotide transport and metabolism]
- rlhA (b1435): 23S rRNA 5-hydroxycytidine C2501 synthase [Post-translational modification, protein turnover,and chaperones]
- ortT (b1445): orphan toxin OrtT [Function unknown]
- ydfO (b1549): Qin prophage; protein YdfO [Amino acid transport and metabolism]
- cspF (b1558): Qin prophage; cold shock protein CspF [Transcription]
- rsxB (b1628): SoxR [2Fe-2S] reducing system protein RsxB [Energy production and conversion]
- ydhC (b1660): putative transporter YdhC [Amino acid transport and metabolism]
- ydiY (b1722): acid-inducible putative outer membrane protein YdiY [Cell wall/membrane/envelope biogenesis]
- ydjX (b1750): DedA family protein YdjX [Function unknown]
- dgcJ (b1786): putative diguanylate cyclase DgcJ [Signal transduction mechanisms]
- tsaB (b1807): N(6)-L-threonylcarbamoyladenine synthase, TsaB subunit [Post-translational modification, protein turnover,and chaperones]
- mntP (b1821): Mn(2(+)) exporter [Inorganic ion transport and metabolism]
- plaP (b2014): putrescine:H(+) symporter PlaP [Amino acid transport and metabolism]
- yegD (b2069): HSP70 family protein YegD [Post-translational modification, protein turnover,and chaperones]
- yegQ (b2081): putative peptidase YegQ [Post-translational modification, protein turnover,and chaperones]
- dusC (b2140): tRNA-dihydrouridine(16) synthase [Translation, ribosomal structure and biogenesis]
- fadL (b2344): long-chain fatty acid outer membrane channel/bacteriophage T2 receptor [Cell wall/membrane/envelope biogenesis]
- upp (b2498): uracil phosphoribosyltransferase [Nucleotide transport and metabolism]
- rlmN (b2517): 23S rRNA m(2)A2503 methyltransferase/tRNA m(2)A37 methyltransferase [Translation, ribosomal structure and biogenesis]
- ndk (b2518): nucleoside diphosphate kinase [Nucleotide transport and metabolism]
- suhB (b2533): inositol-phosphate phosphatase [Carbohydrate transport and metabolism]
- yfhL (b2562): putative 4Fe-4S cluster-containing protein YfhL [Energy production and conversion]
- srmB (b2576): ATP-dependent RNA helicase SrmB [Nucleotide transport and metabolism]
- queD (b2765): 6-carboxy-5,6,7,8-tetrahydropterin synthase [Nucleotide transport and metabolism]
- yggI (b2944): conserved protein YggI [Function unknown]
- ygiQ (b4469): radical SAM superfamily protein YgiQ [Energy production and conversion]
- rpsU (b3065): 30S ribosomal subunit protein S21 [Translation, ribosomal structure and biogenesis]
- rlmG (b3084): 23S rRNA m(2)G1835 methyltransferase [Translation, ribosomal structure and biogenesis]
- yhbE (b3184): inner membrane protein YhbE [Amino acid transport and metabolism]
- rplU (b3186): 50S ribosomal subunit protein L21 [Translation, ribosomal structure and biogenesis]
- dusB (b3260): tRNA-dihydrouridine synthase B [Translation, ribosomal structure and biogenesis]
- fis (b3261): DNA-binding transcriptional dual regulator Fis [Transcription]
- mrcA (b3396): peptidoglycan glycosyltransferase/peptidoglycan DD-transpeptidase MrcA [Cell wall/membrane/envelope biogenesis]
- tusA (b3470): sulfur transfer protein TusA [Translation, ribosomal structure and biogenesis]
- yhhQ (b3471): putative queuosine precursor transporter [Intracellular trafficking, secretion, and vesicular transport]
- trmL (b3606): tRNA (cytidine/uridine-2'-O)-ribose methyltransferase [Translation, ribosomal structure and biogenesis]
- rph (b3643): truncated RNase PH [Translation, ribosomal structure and biogenesis]
- rnpA (b3704): RNase P protein component [Translation, ribosomal structure and biogenesis]
- yidD (b4557): membrane protein insertion efficiency factor [Function unknown]
- mnmG (b3741): 5-carboxymethylaminomethyluridine-tRNA synthase subunit MnmG [Cell cycle control, cell division, chromosome partitioning]
- recQ (b3822): ATP-dependent DNA helicase RecQ [Replication, recombination and repair]
- trmA (b3965): tRNA m(5)U54 methyltransferase [Translation, ribosomal structure and biogenesis]
- epmA (b4155): EF-P-lysine lysyltransferase [Translation, ribosomal structure and biogenesis]
- rimI (b4373): ribosomal-protein-S18-alanine N-acetyltransferase [Transcription]

Regulator: ppGpp
Category: Stringent Response
Overlap with the known regulon: precision 88%, recall 8%
